Organism: Mus musculus
Source: Rat Genome Database disease ontology annotations
Evidence codes: IAGP association of genotype and phenotype; ISO sequence orthology

Genes annotated directly (1):
- Lrit3 (leucine-rich repeat, immunoglobulin-like and transmembrane domains 3): IAGP from MouseDO; ISO from OMIM; ISO from ClinVar PMID:23246293

Disease: congenital stationary night blindness 1F
A congenital stationary night blindness characterized by autosomal recessive inheritance that has material basis in compound heterozygous mutation in the LRIT3 gene on chromosome 4q25.
Identifier: DOID:0110864
Synonyms: congenital stationary night blindness 1F autosomal recessive; congenital stationary night blindness, type 1F; CSNB1F; LRIT3-RELATED DISORDERS
Parent terms: is a congenital stationary night blindness; is a autosomal recessive disease
